response to fatty acid
Canis lupus familiaris, Gene Ontology annotations

Any process that results in a change in state or activity of a cell or an organism (in terms of movement, secretion, enzyme production, gene expression, etc.) as a result of a fatty acid stimulus.

Identifier: GO:0070542
Parent terms: is a response to lipid; is a response to oxygen-containing compound
Child terms with annotated genes: response to oleic acid (1); response to linoleic acid (1); cellular response to fatty acid (10); response to arachidonate (2)
Aspect: biological process
Evidence codes: IBA biological aspect of ancestor; IEA electronic annotation; ISS sequence or structural similarity

Genes annotated directly (2):
- FFAR1 (free fatty acid receptor 1): involved in, IBA; IEA
- SOX9 (SRY-box transcription factor 9): involved in, ISS

Genes annotated directly: involved in, IEA (4):
- CD36 (CD36 molecule)
- FOXO3 (forkhead box O3)
- ILDR1 (immunoglobulin like domain containing receptor 1)
- SCD (stearoyl-CoA desaturase)

Further genes annotated to more specific terms (10):
A0A8I3MKX3, DGAT2, FFAR2, KCNK10, KCNK4, NR1H4, OR51E2, PDK3, PDK4, UCP1
